# spermatogenic failure 73

Organism: Rattus norvegicus
Source: Rat Genome Database disease ontology annotations
Evidence codes: ISO sequence orthology

A spermatogenic failure characterized by nonobstructive azoospermia due to meiotic arrest that has material basis in homozygous or compound heterozygous mutation in the MOV10L1 gene on chromosome 22q13.33.

Genes annotated directly (1):
- Mov10l1 (Mov10 like RNA helicase 1): ISO from OMIM; ISO from ClinVar PMID:25741868

Identifier: DOID:0070572
Synonyms: SPGF73
Parent terms: is a autosomal recessive disease; is a spermatogenic failure
